Organism: Mus musculus
Source: Alliance of Genome Resources curated wild-type expression
Aspect: anatomical structure

Genes expressed here (20):
- Slc10a2 (solute carrier family 10, member 2): (TS28, immunohistochemistry) PMID:23747249
- Bco1 (beta-carotene oxygenase 1): (TS28, RNA in situ) PMID:18093975
- Fgfr2 (fibroblast growth factor receptor 2): (TS24, RNA in situ) PMID:7655084
- Malrd1 (MAM and LDL receptor class A domain containing 1): (TS28, RNA in situ) PMID:23747249
- Ca12 (carbonic anhydrase 12): (TS28, immunohistochemistry) PMID:14983512
- Cdh1 (cadherin 1): (TS24, immunohistochemistry) PMID:24139799
- Reg3b (regenerating islet-derived 3 beta): (TS28, RNA in situ) PMID:21681751
- Lgr4 (leucine-rich repeat-containing G protein-coupled receptor 4): (TS28, knock-in reporter) PMID:21508962
- Pcna (proliferating cell nuclear antigen): (TS28, immunohistochemistry) PMID:34195684
- Ocln (occludin): (TS28, immunohistochemistry) PMID:34195684
- Isl1 (ISL1 transcription factor, LIM/homeodomain): (TS28, immunohistochemistry) PMID:21220053
- Sst (somatostatin): (TS28, immunohistochemistry) PMID:21220053
- Reg3g (regenerating islet-derived 3 gamma): (TS28, RNA in situ) PMID:21681751
- Asah2 (N-acylsphingosine amidohydrolase 2): (TS28, immunohistochemistry) PMID:14557071
- Ptprh (protein tyrosine phosphatase receptor type H): (TS28, immunohistochemistry) PMID:19170756
- Tacstd2 (tumor-associated calcium signal transducer 2): (TS24, immunohistochemistry) PMID:24139799
- Psap (prosaposin): (TS28, RNA in situ) PMID:7992842
- Cdx2 (caudal type homeobox 2): (TS28, immunohistochemistry) PMID:7910823
- Gja1 (gap junction protein, alpha 1): (TS24, immunohistochemistry) PMID:24139799
- Apob (apolipoprotein B): (TS27, immunohistochemistry) PMID:17983586

Structure: ileum epithelium
Identifier: EMAPA:35423
Parent terms: is a small intestine epithelium; part of ileum; part of ileum mucosa
